optic placode formation (GO:0001743)
Danio rerio, FishEnrichr library GO Biological Process GeneRIF

Set type: genes linked to the term through PubMed papers that mention both

Genes (9):
per2, kctd15a, pitx3, pax8, six1b, pax2a, cxcr4b, cxcl12a, foxe3
